Microspore
Homo sapiens, Enrichr library Jensen TISSUES

Set type: genes or proteins expressed in a tissue or cell type
Resource: http://tissues.jensenlab.org/

Genes (30):
ADGRL1 ADGRL2 ADH1A APRT BATF C8B CAVIN2 CHIT1 DGAT1 DNAAF10 EIF3B EIF3C EIF3D EIF3F EIF3G EIF3I EIF3K EIF3L KALRN KLC1 MT-ATP6 NEDD1 NLN SERPINA5 SF3B3
SFR1 TBPL1 UCK1 VARS1 YY2
